Structure: pm2
Species: Pristionchus pacificus
Database: WormBase anatomy annotations
Description: second layer pharyngeal muscle cell.
Identifier: WBbt:0003742
Parent terms: is a pharyngeal muscle cell; is a syncytium; part of procorpus

Genes expressed here (1):
- Ppa-nas-6: WBPaper00066305
